Organism: Homo sapiens
Source: Enrichr library ChEA 2022
Set type: target genes near binding peaks of a transcription factor in ChIP experiments
Resource: https://maayanlab.cloud/chea3/

Genes (1549):
A2ML1, AACS, AATF, ABCA6, ABCA7, ABCB9, ABCC4, ABCD2, ABCG1, ABCG4, ABHD3, ABTB2, ACAA2, ACAD10, ACAT1, ACOT9, ACOX1, ACSBG2, ACSM1, ACTR10, ACTR5, ACTR6, ADAMTS10, ADAMTS18, ADAMTS20,
ADAMTSL3, ADAT1, ADCY6, ADCYAP1, ADM, ADORA2A, ADORA2B, ADPGK, ADRA1D, ADRM1, AHNAK, AKAP13, AKAP14, AKAP3, ALDH1A2, ALDH1L2, ALDH3B1, ALDH6A1, ALDOA, ALG10, ALG9, ALOXE3, ALPK3, ALX4, AMIGO2,
AMOTL1, AMPD3, ANAPC7, ANKFY1, ANKRD10, ANKRD11, ANKRD12, ANKRD27, ANKRD29, ANKRD40, ANP32A, AOC2, AP1G1, AP2A2, AP3S2, APBA3, APBB1, APLN, APOA1, APOL1, APOL3, APP, AQP9, ARAF, ARF3,
ARFGAP1, ARFRP1, ARHGAP11A, ARHGAP17, ARHGAP20, ARHGAP23, ARHGAP4, ARHGAP6, ARHGAP9, ARHGEF17, ARHGEF6, ARHGEF9, ARL11, ARMC7, ARMCX6, ARPC3, ARR3, ARRB1, ARRDC4, ART5, ARX, ASB12, ASB16, ASB9, ASCC2,
ASCL2, ASF1B, ATF7IP, ATN1, ATP11C, ATP13A1, ATP2B3, ATP6V0C, ATP8B4, ATP9A, ATP9B, ATRN, ATXN10, ATXN2, ATXN3, ATXN7L3, AURKC, AXL, B3GNT3, BACE1, BAZ2A, BBS4, BCAR1, BCL9L, BCOR,
BCR, BDKRB1, BDKRB2, BDNF, BET1L, BMF, BOLA2, BRCA1, BRD1, BRD4, BRS3, BRWD1, BSCL2, BTBD3, BTBD7, BTK, C1QTNF5, C1QTNF6, C3, CA12, CA5B, CABLES1, CABP5, CACNA1C, CACNA2D4,
CACNG2, CACNG3, CALM1, CAMKK2, CAMTA2, CAPN3, CAPN6, CARD14, CATSPER2, CBL, CBLN2, CBR3, CBX2, CBX8, CCDC33, CCDC34, CCDC38, CCDC43, CCKBR, CCL1, CCL11, CCL16, CCL17, CCL2, CCNB3,
CCNE1, CCNL2, CCNT1, CCT2, CCT8, CD226, CD276, CD2BP2, CD320, CD59, CD63, CD82, CDC25B, CDC27, CDC6, CDCA3, CDCA5, CDH11, CDH20, CDH22, CDH4, CDH5, CDK8, CDKN1B, CDKN1C,
CDKN3, CDR2L, CDRT4, CEACAM5, CEBPA, CEBPE, CEBPG, CECR2, CEP152, CEP164, CETN2, CFL1, CFL2, CHD3, CHD4, CHD6, CHD8, CHEK2, CHID1, CHM, CHMP1B, CHMP2A, CHMP4A, CHMP4B, CHORDC1,
CHRDL1, CHRDL2, CHRNE, CHST4, CHSY1, CIDEA, CIDEB, CKB, CLDN14, CLDN2, CLEC4A, CLEC7A, CLIC2, CLIC6, CLK3, CLN3, CLPB, CLPP, CLUL1, CMAS, CMKLR1, CMTM2, CNGB1, CNOT1, CNOT12,
CNOT2, CNOT3, CNTNAP4, COG1, COG4, COG8, COL18A1, COL1A1, COL4A1, COL4A2, COL5A3, COLEC12, COPE, CORO1C, CORO6, COX11, COX8A, COX8C, CPAMD8, CPNE1, CPNE2, CPNE8, CRLF2, CRLF3, CRTC1,
CRTC3, CRX, CRY2, CRYBA1, CRYBB3, CSNK1E, CSNK1G2, CSNK2A1, CSRP3, CST9, CSTF3, CSTL1, CTCFL, CTDSPL2, CTPS2, CTRL, CTSC, CX3CL1, CXCR3, CYB5R3, CYLD, CYP1A1, CYP27B1, CYP46A1, CYP4F3,
CYP4F8, CYSLTR1, DAAM1, DACH2, DAPK2, DAPK3, DAZAP1, DCAKD, DCPS, DCTN2, DCUN1D2, DCUN1D3, DCX, DDB1, DDHD1, DDI1, DDT, DDX11, DDX17, DDX23, DDX28, DDX47, DDX55, DEAF1, DENR,
DEPDC5, DERL3, DET1, DGAT2, DGCR8, DGKZ, DHH, DHODH, DHPS, DHRS1, DHRS7, DHRS7B, DHX34, DHX35, DHX8, DIABLO, DIAPH3, DLEU7, DLG2, DLG3, DLG4, DNAH10, DNAH17, DNAH3, DNAH9,
DNAI2, DNAJA3, DNAJA4, DNAJC14, DNAJC3, DNAJC5, DNAJC7, DNHD1, DOCK9, DONSON, DPEP2, DPF3, DPP8, DPP9, DRP2, DSC2, DTNA, DTX3, DUOX1, DUOX2, DUSP14, DUSP9, DUT, DVL2, DYNC1H1,
DYNC1LI2, DYNLL1, DYRK1A, EDNRB, EED, EEF2, EEF2K, EFNB1, EFS, EGLN2, EI24, EIF2AK4, EIF2S2, EIF4A1, EIF4ENIF1, EIF4G2, ELAC1, ELF1, ELF5, ELK1, ELMO3, EML2, EMP1, EPB41L1, EPB41L3,
EPN1, EPN3, EPOR, EPS15L1, ERH, ESCO1, ESPL1, ESR2, ETFB, ETS1, EXOC5, EXOSC5, EXOSC6, EYA2, FADS1, FAM76B, FARP1, FASN, FAT3, FBF1, FBLN5, FBXL20, FBXO31, FBXO33, FBXO34,
FBXO46, FBXO7, FBXW10, FCAR, FCHSD2, FGD6, FGF13, FGF14, FGF16, FGFR1OP2, FHOD3, FKBP1A, FLCN, FLII, FLNA, FLYWCH1, FMNL1, FMR1, FNBP4, FOXC2, FOXJ1, FOXP3, FREM2, FRMD6, FTH1,
FUNDC2, FUS, FXYD6, GABRA5, GABRE, GABRG3, GABRQ, GADD45B, GAL, GALC, GALNS, GALNT1, GALNT8, GANAB, GAPDH, GART, GAS2L3, GAS6, GAS7, GATA1, GATA6, GATAD2A, GCGR, GCNT3, GDF5,
GDPD2, GEMIN4, GFAP, GGA1, GGA2, GIPC1, GIPC3, GIT1, GIT2, GK, GLA, GLP2R, GMEB2, GMFG, GNAO1, GNAS, GNAZ, GNB1L, GNG2, GNGT2, GNPTAB, GNS, GOLGA3, GOSR2, GPC4,
GPM6B, GPR101, GPR108, GPR119, GPR139, GPR50, GPR84, GPRASP1, GPRASP2, GPRC5A, GPRC5C, GPRC5D, GPT2, GRAMD1A, GRAP2, GRB2, GREM1, GRIA4, GRIK5, GRN, GRP, GRPR, GRWD1, GSPT2, GSS,
GSTT2, GTF2H3, GUCY2F, HAGH, HBB, HCCS, HDAC5, HDAC6, HDDC3, HEBP1, HEPH, HEPHL1, HERC1, HES7, HIGD1B, HIPK3, HIRA, HIRIP3, HM13, HMBS, HMGB3, HNF4A, HORMAD2, HOXB2, HOXB3,
HOXB5, HOXB6, HOXC10, HOXC12, HOXC8, HOXC9, HPRT1, HPS4, HS6ST3, HSBP1, HSD11B2, HSD17B12, HTATSF1, HTR2A, HTR3A, HYDIN, HYOU1, IDH3B, IFI30, IFT140, IGF1, IGFBP4, IGSF22, IL10RB, IL13RA1,
IL13RA2, IL16, IL18BP, IL1RAPL1, IL1RAPL2, IL2RG, IL31, IL4I1, IMP3, IMPA2, INPPL1, IQSEC2, IRAK1, ISL2, ISOC2, ITGA11, ITGA2B, ITGA3, ITGA7, ITGB3, ITGB4, ITGB7, ITGBL1, ITPR2, ITSN1,
JAM3, JOSD1, JPH2, JUP, KATNAL2, KCNAB3, KCNC2, KCNE1, KCNH5, KCNJ1, KCNN1, KCNQ1, KCTD1, KCTD10, KDELR3, KEAP1, KIAA0753, KIF18A, KIF21A, KIF22, KIF23, KIF26A, KIR2DL1, KIR2DL3, KIR2DS4,
KIRREL3, KLF1, KLF8, KLHDC4, KLHL1, KLK2, KLK4, KLK5, KLK7, KLRK1, KPNA3, KRT10, KRT14, KRT15, KRT18, KRT19, KRT23, KRT3, KRT7, KRT8, KRT9, KRTAP10-3, KRTAP13-1, KRTAP13-3, KRTAP3-1,
KRTAP4-2, KRTAP4-8, KRTAP5-1, KRTAP5-11, KRTAP5-6, KRTAP6-3, KRTAP9-4, KSR1, L3MBTL4, LACRT, LAMA3, LAT, LBP, LDHAL6B, LDOC1, LENG9, LEO1, LETMD1, LGALS13, LGALS2, LGALS4, LGI4, LHB, LHFPL1, LHX5,
LIG3, LIMK2, LIPC, LMAN1L, LMO1, LMO3, LMTK1, LNX2, LOXHD1, LPXN, LRIG3, LRP1, LRRC4C, LRRC57, LRRK1, LSR, LTBP2, LTBP3, LTBP4, LYSMD2, MAB21L1, MAF, MAGEA1, MAGEA9, MAGEB2,
MAGEB3, MAGEC3, MAGEE1, MAGEL2, MALT1, MAP1LC3B, MAP2K1, MAP2K6, MAP3K12, MAP3K15, MAPK4, MAPK7, MARK2, MARK3, MB, MBD1, MBNL2, MBNL3, MBP, MBTPS1, MC2R, MC3R, MC4R, MC5R, MCAM,
MCF2L, MCM3AP, MCTP2, MCTS1, MED12, MED31, MEFV, MEIS2, METRNL, MFAP1, MFAP4, MGA, MGP, MICAL2, MICAL3, MID1, MID1IP1, MIP, MIPEP, MLLT1, MLLT6, MLXIP, MLYCD, MMAB, MMP27,
MMP28, MMP8, MNAT1, MOAP1, MOCOS, MON1B, MPP1, MPPED2, MRC2, MRO, MRPL12, MRPL17, MRPL39, MRPL51, MS4A2, MS4A4A, MSN, MSRB3, MT1X, MT2A, MTA1, MTA2, MTCP1, MTHFD1, MTMR4,
MTNR1B, MTRF1, MUC15, MUC16, MUC2, MUC6, MXRA5, MYADM, MYBBP1A, MYCBP2, MYF5, MYH10, MYH14, MYH2, MYH3, MYH7, MYH9, MYL9, MYO15A, MYO18B, MYO1C, MYO5B, MYO7A, MYOCD, MYOM1,
NAB2, NAGLU, NAGPA, NAP1L2, NAPA, NAV2, NCAM1, NCF4, NCLN, NCOR2, NDP, NDRG3, NDRG4, NDUFAF1, NECAP1, NEDD4, NEDD4L, NEFH, NETO2, NF2, NFATC2, NFE2, NFIX, NFYB, NHERF1,
NLE1, NLGN3, NLGN4X, NOS1, NOSIP, NOX5, NPAS4, NPAT, NPC1, NPC2, NPEPL1, NPFF, NR1D1, NR1H3, NR4A1, NRGN, NRIP2, NRTN, NRXN2, NSF, NTAN1, NTN4, NTRK3, NTS, NUAK1,
NUMA1, NUMBL, NUP160, NUP37, NUP88, NXF1, NXF2, NXF3, NXN, NXPH3, OGT, OLFM2, OLFM4, OLFML1, ONECUT2, OPCML, OR10A4, OR10G3, OR10G8, OR11H4, OR1A2, OR1D4, OR1E1, OR1E2, OR1S1,
OR1S2, OR2AT4, OR2C1, OR2D2, OR2D3, OR3A3, OR4A47, OR4B1, OR4C13, OR4C15, OR4C16, OR4C3, OR4D1, OR4D10, OR4D5, OR4D6, OR4N2, OR4X1, OR4X2, OR51B4, OR51B5, OR51D1, OR51F2, OR51G1, OR51G2,
OR51I1, OR51L1, OR51M1, OR52B2, OR52E8, OR52K1, OR52K2, OR52M1, OR52N1, OR56A3, OR5A1, OR5AK2, OR5AS1, OR5AU1, OR5B17, OR5B3, OR5D14, OR5F1, OR5L2, OR5M11, OR6A2, OR6C3, OR6M1, OR6S1, OR6T1,
OR7C2, OR7G2, OR8A1, OR8B12, OR8B2, OR8B3, OR8B8, OR8D2, OR8G5, OR8H1, OR8H2, OR8I2, OR9I1, OSBP, OSBP2, OSBPL1A, OSBPL2, OSGEP, OTOP3, OTUD5, P2RX2, P2RY4, PA2G4, PACSIN2, PACSIN3,
PANK2, PANX1, PAPLN, PAPOLA, PARP16, PARP6, PAX6, PC, PCDH11X, PCDH17, PCDH20, PCDH8, PCGF2, PCNA, PCSK6, PCSK7, PCYT1B, PDCD5, PDE1B, PDE4C, PDE9A, PDHA1, PDZRN4, PELI2, PELP1,
PER1, PEX16, PEX26, PEX5, PFDN5, PFKFB1, PFN1, PHB2, PHC1, PHF12, PHF8, PHKG2, PHLDB1, PIAS2, PICALM, PIGA, PIK3R2, PIM2, PIM3, PIN4, PIR, PITPNB, PITPNM1, PJA1, PKD1L3,
PKIG, PKNOX2, PLCB2, PLCB4, PLCD3, PLCG1, PLCZ1, PLD2, PLEKHA7, PLEKHB1, PLEKHG3, PLEKHG4, PLEKHG6, PLEKHH1, PLP1, PLXNC1, PMFBP1, PMP22, PNKP, PNMA3, PNPO, POFUT2, POLD3, POLDIP2, POLE,
POLR2A, POLR2L, POLR3E, POU2F2, POU6F1, PPFIBP1, PPP1CC, PPP1R12A, PPP1R12C, PPP1R13L, PPP1R16B, PPP1R1B, PPP2R1B, PPP2R3B, PPP2R5C, PPP2R5E, PPP5C, PRB3, PRG2, PRH1, PRIMA1, PRKAB1, PRKCG, PRND, PROCR,
PRPSAP1, PRR4, PRSS21, PSMC3, PSMC4, PSMC6, PSMD10, PSMD12, PSMD3, PTDSS2, PTGIR, PTOV1, PTPN11, PTPRA, PTPRB, PTPRM, PTPRR, PTPRS, PTS, PTTG1IP, RAB22A, RAB27B, RAB38, RAB3D, RAB3IL1,
RAB43, RAB6A, RAB8A, RABGGTA, RABL2B, RAC3, RAD51, RAG1, RANBP10, RAPGEF3, RARA, RARG, RASGRP4, RASL10B, RASL11A, RBBP6, RBM14, RBMS2, RBX1, RCBTB1, RCE1, RCOR1, RDH13, RDH16, RECQL,
RENBP, RFPL1, RFX1, RFX4, RGMA, RHEBL1, RHOF, RIN1, RIN3, RIT2, RLBP1, RNASE11, RNASE4, RNASE9, RNF111, RNF121, RNF128, RNF135, RNF138, RNF152, RNF157, RNF169, RNF34, RNF6, ROBO3,
RP2, RPA4, RPL17, RPL18A, RPL21, RPL23, RPL26, RPL27A, RPL3, RPL36AL, RPL38, RPL41, RPS16, RPS17, RPS19, RPS27L, RRAGB, RRM1, RSAD1, RSL1D1, RTN2, RTN3, RTN4R, RTN4RL2, RUNX1,
RYR1, SACS, SAFB, SAFB2, SAMD10, SAMD14, SAXO6, SBF2, SBNO1, SCAMP5, SCARF1, SCFD1, SCGB1A1, SCML1, SCN1B, SCN2B, SCN8A, SCNN1B, SCO2, SCPEP1, SCYL1, SCYL2, SDC4, SDK2, SEC23A,
SEH1L, SELPLG, SEMA6D, SENP1, SEPHS2, SERF2, SERPINA3, SERPINB13, SERPINB2, SERPIND1, SERPING1, SERTAD3, SEZ6, SF3A1, SF3B2, SF3B3, SFI1, SGK2, SGTA, SH2D3A, SH3BGRL, SHF, SIAH1, SIDT2, SIGLEC10,
SIGLEC9, SIPA1, SIRPB2, SIX6, SLC10A2, SLC12A6, SLC13A5, SLC14A2, SLC15A4, SLC16A13, SLC16A2, SLC17A6, SLC1A2, SLC22A11, SLC24A3, SLC24A4, SLC24A5, SLC25A1, SLC25A11, SLC25A6, SLC35A2, SLC35C1, SLC35E3, SLC35H1, SLC37A2,
SLC38A1, SLC38A2, SLC38A4, SLC38A5, SLC39A11, SLC39A13, SLC39A2, SLC39A3, SLC39A6, SLC3A2, SLC43A1, SLC43A2, SLC4A8, SLC6A13, SLC6A15, SLC6A2, SLC6A4, SLC7A9, SLC9A7, SLC9A8, SLITRK4, SLITRK5, SLN, SLTM, SMAD4,
SMARCA1, SMARCD2, SMARCE1, SMOX, SMPD3, SMYD4, SNAI1, SNAI3, SNAP25, SNAP29, SNAPC1, SNAPC5, SNRPB2, SNURF, SNX12, SNX19, SNX5, SORD, SOX5, SOX6, SPAG7, SPAG9, SPATA13, SPATA19, SPECC1,
SPIRE1, SPMAP2, SPO11, SPOP, SPRY3, SPSB2, SREBF2, SRGAP1, SRMS, SRRM2, SS18, SSH1, SSH2, SSRP1, SSTR1, ST13, ST3GAL2, ST3GAL4, STAB2, STAC3, STARD13, STARD6, STIP1, STK24, STK38L,
STK4, STRN4, STX10, SUGT1, SUOX, SV2B, SYMPK, SYNE2, SYNGR1, SYP, SYT1, SYT16, SYT9, SYTL2, TAF10, TAF4, TAGLN, TANC2, TAS2R13, TAS2R14, TBC1D2B, TBCD, TBX22, TBX5, TCEAL4,
TCL1B, TCP11L2, TEAD2, TEAD4, TECTA, TEX13B, TEX2, TFDP1, TFF2, TGDS, TGIF2, TGIF2LX, TGM2, TGM5, THRA, TIGD3, TIMM17B, TIMM22, TIMM50, TIMM8B, TIMP3, TK2, TLCD1, TLN2, TLR5,
TLR8, TM2D3, TM4SF5, TM9SF1, TMC5, TMC6, TMCC3, TMED1, TMED2, TMED3, TMED6, TMED8, TMEM100, TMEM102, TMEM11, TMEM25, TMEM63C, TMEM88, TMPRSS3, TMPRSS5, TNFRSF19, TNFRSF1A, TNFSF13B, TNMD, TNNI3,
TNNT1, TNP2, TNRC6C, TOB2, TOMM34, TOMM40, TOP2A, TOP3A, TP53BP1, TPCN2, TPM1, TRAF6, TRIM3, TRIM47, TRIM48, TRIM65, TRIM66, TRIM68, TRMT1, TRMT5, TRO, TRPC5, TRPM1, TRPV1, TSC22D3,
TSFM, TSPAN16, TSPAN3, TSPYL2, TSR1, TSSK4, TTC17, TTC19, TTC7B, TTC8, TTYH2, TUB, TUBA8, TUBB6, TUBG2, TUFM, TULP3, TXNDC11, TYROBP, UACA, UBE2O, UBE2S, UBL4A, UBL5, UBOX5,
UCHL3, UNC119, UNC13D, UQCRC2, USH1C, USP11, USP14, USP22, USP35, USP43, USP51, USPL1, UVRAG, UXT, VAMP1, VASP, VDR, VKORC1, VPS13C, VPS16, VPS18, VPS33A, VPS35, VPS36, VPS4B,
VSIG2, VSIG4, VTI1B, VTN, WAS, WBP11, WDHD1, WDR18, WDR44, WDR59, WEE1, WFDC1, WFDC5, WFDC9, WNK1, WNK3, WNK4, WNT10B, WNT11, WNT5B, WNT9B, WSB1, WT1, WWP2, XAB2,
XPO4, XRRA1, YARS2, YES1, YIPF6, YPEL4, ZBTB16, ZBTB32, ZCCHC14, ZCCHC2, ZDHHC15, ZFHX2, ZFP36L1, ZMAT1, ZMYM3, ZNF132, ZNF133, ZNF135, ZNF136, ZNF140, ZNF177, ZNF18, ZNF185, ZNF19, ZNF229,
ZNF23, ZNF236, ZNF24, ZNF268, ZNF287, ZNF331, ZNF335, ZNF337, ZNF341, ZNF350, ZNF384, ZNF41, ZNF416, ZNF419, ZNF420, ZNF423, ZNF444, ZNF446, ZNF471, ZNF500, ZNF516, ZNF528, ZNF532, ZNF536, ZNF546,
ZNF551, ZNF559, ZNF562, ZNF563, ZNF565, ZNF566, ZNF574, ZNF581, ZNF582, ZNF585B, ZNF587, ZNF592, ZNF597, ZNF609, ZNF641, ZNF667, ZNF668, ZNF83, ZNHIT2, ZNHIT3, ZNRF3, ZP1, ZSCAN2, ZZEF1

Gene list: TFAP2A 17053090 ChIP-ChIP MCF-7 Human
Study: PMID:17053090
